Disease: Herpesviridae Infections
Species: Rattus norvegicus
Database: Rat Genome Database disease ontology annotations
Description: Virus diseases caused by the HERPESVIRIDAE.
Identifier: DOID:9002834
Synonyms: Herpesviridae Infection; Herpesviridae infectious disease; Herpesvirus Infection; Herpesvirus Infections
Parent terms: is a DNA Virus Infections
Child terms with annotated genes: Bell's palsy (1); Epstein-Barr virus infectious disease (42); herpes simplex (64); Kaposi's sarcoma (7); Varicella Zoster infection (5); Cytomegalovirus Infections (32)
Evidence codes: ISO sequence orthology

Genes annotated directly (11):
- Cd1d1 (CD1d1 molecule): exacerbates, ISO PMID:19414797
- Scn9a (sodium voltage-gated channel alpha subunit 9): ISO from CTD PMID:23382806
- Ccr2 (C-C motif chemokine receptor 2): ISO PMID:18187693
- Ccl5 (C-C motif chemokine ligand 5): ISO PMID:18768196
- Scn8a (sodium voltage-gated channel alpha subunit 8): ISO from CTD PMID:23382806
- Hm13 (histocompatibility minor 13): treatment, ISO PMID:24768597; ISO PMID:31511378
- Nectin1 (nectin cell adhesion molecule 1): ISO from CTD PMID:10932188
- Atm (ATM serine/threonine kinase): ameliorates, ISO PMID:22993144; ISO PMID:28701397
- Cd46 (CD46 molecule): ISO PMID:19456309
- C3 (complement C3): ISO PMID:12196286
- Ripk3 (receptor-interacting serine-threonine kinase 3): ISO PMID:31985117

Further genes annotated to more specific terms (132):
A4galt, Ace, Aicda, Apoe, Aqp4, Arid1a, Bbc3, Bcl2, Bcl2l2, Bptf, Btk, Calca, Calcr, Calr, Ccl2, Ccl20, Ccl21, Ccl3, Ccr5, Ccr6, Cct6b, Cd163, Cd274, Cd40, Cd40lg,
Cd68, Cd79b, Cd8a, Cx3cr1, Cxcl10, Cxcr3, Dock8, Eif2ak2, F2, Fas, Faslg, Fgf2, Fgfr2, Foxp3, Ftcd, Gdnf, Gna13, Gstm1, Gstt1, Id3, Ido1, Ifnar1, Ifnb1, Ifng, Igf2bp1,
Il10, Il17d, Il18, Il1b, Il1rl1, Il1rn, Il2, Il21, Il23a, Il27, Il3, Il33, Il4, Il5, Il6, Irf3, Irf5, Irf9, Itgb2, Kdr, Klrk1, Lta, Magt1, Mbl1, Mbl2,
Mir146a, Mir21, Mir23b, Mllt11, Mmp2, Mmp9, Mthfr, Myc, Ncr1, Nectin2, Nfe2l2, Nfkbia, Palb2, Pbx1, Pc, Pdcd1, Pik3cg, Pik3r1, Ppia, Pten, Rag1, Ren, Ret, Rnasel, Rpl30,
RT1-CE13, RT1-Db1, RT1-Hb-ps1, RT1-M3-1, Sall3, Samhd1, Selp, Sh2d1a, Smarca4, Snora31, Sod2, Stat1, Stat2, Stat4, Sting1, Tbk1, Tcf20, Tcf3, Ticam1, Tlr2, Tlr3, Tlr4, Tlr9, Tnf, Tnfrsf1a,
Tp53, Tp73, Traf3, Unc93b1, Vcp, Vwf, Was
